complement activation, classical pathway
Canis lupus familiaris, Gene Ontology annotations

Any process involved in the activation of any of the steps of the classical pathway of the complement cascade which allows for the direct killing of microbes, the disposal of immune complexes, and the regulation of other immune processes.

Identifier: GO:0006958
Synonyms: complement cascade, classical pathway
Parent terms: is a complement activation; part of humoral immune response mediated by circulating immunoglobulin
Aspect: biological process
Evidence codes: IBA biological aspect of ancestor; IEA electronic annotation

Genes annotated directly (3):
- C1QA (complement C1q A chain): involved in, IBA; IEA
- C1S (complement C1s): involved in, IEA
- C1QC (complement C1q C chain): involved in, IBA; IEA

Genes annotated directly: involved in, IBA (8):
- A0A8I3P2V1
- A0A8I3S934
- IGHM
- P01874
- C1QB (complement C1q B chain)
- A0A8I3NRC4
- A0A8I3P2N6
- A0A8I3PJN5
